# taf-1 (Bromo domain-containing protein;Transcription initiation factor TFIID subunit 1)

Organism: Caenorhabditis elegans
Source: ChIP-Atlas target genes
Method: ChIP-seq peaks within 1 kb of the transcription start site, averaged over public experiments; at most 1,000 genes are listed

Genes ranked by mean peak score (1000):
C55C3.8, spat-3, dnj-13, F54D5.9, frm-5.2, sto-4, tent-5, C26H9A.3, bet-2, cls-2, R107.5, F46H5.2, C02F12.8, C53C11.4, Y43F8C.3, spc-1, mvk-1, hsp-16.41, hsp-16.2, nra-3, ZK1053.2, eat-16, ZC506.1, unc-82, epn-1,
nurf-1, sop-2, Y41E3.13, F44E5.4, rpn-3, hsp-110, hsp-16.49, hsp-16.11, hsp-16.1, miz-1, let-70, klc-1, atg-7, gpb-1, F44E5.17, unc-108, T24B8.3, F54B11.11, trf-2, C24H10.2, mep-1, M04B2.4, pck-2, Y62E10A.3, snt-3,
Y80D4G.2, acs-13, F39E9.14, Y57G11C.8, gsa-1, lin-66, dhhc-3, tos-1, Y8A9A.2, swsn-7, Y54B9A.1, ZC262.7, C04A11.5, clec-9, rps-28, Y41D4B.4, hsp-1, clec-196, mrps-28, hsp-90, C47E8.4, C47E8.11, Y43F8B.2, tasp-1, rnf-113,
K01G5.10, unc-23, fbxb-58, frm-7, F55C5.17, rgs-6, T13C5.6, C14F11.7, snt-5, hsp-3, C15H9.5, Y62H9A.7, K04C1.2, dmd-9, sre-23, sre-47, kin-29, fkb-6, F31D4.2, ins-39, rpl-3, cpz-1, atx-2, ecps-1, Y51B9A.5,
serp-1.1, mtx-1, dnj-12, Y57G11C.1130, din-1, srh-246, hsp-60, Y22D7AL.10, rpl-15, K11H12.8, K11H12.1, ftt-2, rpl-35, test-1, daf-19, cct-8, Y55F3AR.2, mbf-1, nse-4, B0284.3, mdt-26, ift-43, fut-3, T02E1.2, clec-223,
act-4, fbxa-75, Y61B8B.3, klp-6, cey-1, epg-7, his-68, his-67, alg-5, ncs-2, epc-1, Y111B2A.12, iff-2, F54C9.14, Y54G2A.26, R11A5.6, rps-3A, ifet-1, Y39E4B.6, F55A11.6, cfim-2, mnk-1, mpk-2, nhr-255, his-65,
his-57, his-47, maph-1.1, ints-8, Y71A12B.12, his-66, his-58, bag-1, cyp-31A2, R11.4, F57G12.1, tba-1, cox-5B, hsp-70, vang-1, his-62, his-61, T27A8.7, chst-1, C41C4.9, srsx-6, Y59A8B.24, vamp-8, pcrg-1, E04F6.6,
his-48, madd-3, sec-15, C28G1.2, col-181, cye-1, gcy-33, cpr-9, set-21, rpl-7A, T26A8.4, pdtf-1, npr-23, spcs-3, K12H4.5, K12H4.3, wdr-83, pdl-1, twk-5, trap-3, sec-61.B, F28H6.7, gst-27, gst-26, T27A3.8,
snx-17, nhr-47, dnj-19, srt-28, C24B9.3, egl-30, C53H9.4, egg-5, sms-2, arr-1, cdc-48.1, pek-1, drap-1, tag-340, nhl-2, vps-32.1, icd-1, prel-3, C56C10.7, unc-58, egas-1, wrt-3, T13G4.4, C04A2.15, col-85,
K12H4.6, tub-2, ZK1248.17, Y71G12A.5, H41C03.3, his-37, C50F4.6, F13C5.2, cbp-1, D2096.7, Y47H10A.4, puf-9, atat-2, bath-35, bath-34, F14F7.5, D1046.2, B0019.2, set-18, Y23H5B.3, ins-13, K08D8.6, K08D8.1, mtm-3, set-16,
drr-2, W09G10.9, cyn-7, bath-36, Y75B12B.11, W02D3.4, W02D3.13, his-50, his-49, his-28, his-27, cox-5A, K06C4.1, F07B7.8, vps-25, sgt-1, btbd-10, snf-7, haf-9, zip-2, cnk-1, cmtr-1, jun-1, asp-19, his-6,
his-5, aagr-3, egl-17, his-32, his-31, his-64, his-63, plrg-1, rps-19, hsr-9, elk-2, ZK1321.4, C14B9.3, eel-1, spe-15, sre-1, B0495.9, rgs-8.2, ppat-1, his-18, his-17, frpr-13, rpl-18A, cyc-2.1, Y17G9B.5,
Y18D10A.4, F33G12.3, slc-17.6, F44E7.4, myrf-2, sti-1, eelo-2, zfp-3, twk-48, aak-2, F58D5.5, mec-6, his-60, his-59, M02F4.2, F09E5.8, R10F2.5, R10F2.4, pkhm-2, fbxc-36, F09C8.2, spe-48, spgt-1, K07C5.3, K07C5.13,
ska-3, rps-12, tba-7, prx-1, mgrn-1, mrck-1, his-4, his-3, unc-85, fbxa-221, str-52, srbc-20, aqp-9, ntl-2.1, W01D2.3, ZK1290.5, hsp-12.3, F38E11.9, vps-39, trap-2, ile-2, Y17D7C.2, W01A11.1, F20D1.3, unc-112,
Y105C5A.10, ears-2, clc-23, uncp-18, ZK622.4, Y1A5A.1, C36E8.6, ZK816.3, fbxl-4, npp-8, vps-51, lin-35, ets-5, nhr-1, cct-7, T10B5.4, jhdm-1, W09C5.12, bra-1, rps-24, wwp-1, nrde-2, cebp-1, atad-3, rpl-13A,
lias-1, rab-7, mex-1, W03C9.5, tlk-1, cox-6A, C18B12.4, syd-2, his-33, his-30, hil-7, clec-12, W07G1.1, F54D5.5, lin-59, crt-1, Y105C5A.1272, Y105C5A.1268, his-56, his-55, his-46, his-45, adt-2, B0035.21, rpl-7,
rab-11.1, par-5, M117.3, let-526, C01C4.3, grk-1, spig-12, F19C6.2, C06A6.2, scpl-3, rgs-8.1, pqn-51, gmeb-1, K11D12.14, ubql-1, pdi-3, kola-3, sec-61.G, F32D8.7, F32D8.13, try-3, best-9, pab-2, rpl-12, lin-54,
cblc-1, ZK546.2, ZK546.19, vig-1, nhr-48, nssp-50, nhr-163, nas-10, npp-18, W04A8.6, F31B12.3, tag-30, let-92, ech-2, fbxl-2, dpy-23, C14A11.9, C04C11.25, vha-8, unc-84, T28B8.1, F07H5.13, C17H12.2, mlcd-1, F48F7.6,
C46F11.4, act-2, act-1, C27C12.4, C27C12.1, C16C8.10, hmg-1.2, his-44, his-43, his-16, his-15, his-12, his-11, ubc-6, aka-1, Y105C5A.1, tra-3, dld-1, Y105C5B.9, T25D1.3, nspg-9, mog-4, wdr-23, ugt-50, nfm-1,
met-1, anmt-2, C43E11.12, tre-1, his-54, his-53, his-52, his-51, his-22, his-21, his-20, his-19, dad-1, K02C4.2, atgp-2, set-25, ubxn-3, Y38E10A.24, Y38E10A.22, supr-1, mom-1, lev-9, dnj-28, ahsa-1, F02E11.7,
C01G10.7, set-20, glit-1, dnj-14, apa-2, sdz-19, pdi-2, mbk-1, ugt-24, pot-3, attf-2, F09G2.2, C49A9.6, R12A1.3, npp-14, cel-1, lsm-6, irld-1, F37B4.15, F18H3.1, mig-38, F40F11.3, wip-1, unc-115, larp-1,
pfn-2, saeg-1, prp-19, emb-1, K10D2.5, F53C11.5, eef-1A.2, sre-13, sor-3, mdl-1, utx-1, rocf-1, pqn-71, F46H5.4, ubq-1, lys-10, gei-4, lmp-1, his-9, his-26, his-25, his-14, his-13, his-10, cnx-1,
pir-2, agns-1, srx-115, mek-1, pqn-87, ppm-1.A, xbx-4, snrp-40.1, lir-1, F08G12.3, C23H5.8, spd-5, npp-6, clec-122, Y57G11C.22, F53C11.4, his-24, gcy-35, T04D3.5, mob-3, K08F11.1, unc-76, mekk-3, lbp-2, lbp-1,
smg-8, W06H8.6, K04B12.2, myrf-1, mrps-7, let-413, glb-33, Y57G11C.3, dnj-20, H40L08.1, F09B12.5, F08G2.5, eif-3.C, F54F2.6, fld-1, dnj-29, ndua-2, F12D9.2, K08E7.8, his-72, cnnm-2, R04E5.9, pde-4, Y57G11C.5, pqn-21,
malt-1, eat-6, ceh-38, sup-37, mpc-1, cox-6B, apm-3, ZC395.11, nduc-2, Y71H2AM.20, R07E5.11, usp-4, twf-2, ZC13.1, fbxb-106, nlp-4, F59C6.18, mek-5, C37A2.8, srsx-7, C09E7.4, inx-3, hmp-1, T26C11.2, lin-36,
flp-23, eif-2Bgamma, srz-32, srv-21, K05F1.6, ppm-2, gst-18, gst-17, rga-8, chd-7, rab-19, ccar-1, Y62E10A.23, Y62E10A.20, K05C4.9, cdk-7, K05C4.7, lgg-2, lgg-1, tbc-1, F48C1.3, flwr-1, wrb-1, abcf-2, Y50D4A.6,
T27E9.2, imb-3, czw-1, F20D12.12, mif-4, ipla-6, unc-60, rpa-2, his-8, his-7, F53E2.2, sym-4, scrm-6, his-34, his-29, chmp-7, smvt-1, srj-38, col-185, sax-1, rsp-2, rsp-1, ptc-1, lin-23, his-2,
his-1, tmem-24, R11G1.2, F13C5.1, sup-26, rnf-121, gtnt-33, F22B7.9, C16C10.4, mma-1, pdi-6, Y48G10A.2, F41F3.8, F41F3.3, T28D9.11, T28D9.1, xbp-1, C09E7.7, clec-47, C17H11.4, dos-1, F53B3.5, ttr-57, srg-34, sfxn-1.2,
set-4, madf-9, lir-3, lgl-1, F57A10.2, F46B3.23, mif-3, Y34B4A.2, F13G3.10, C09B9.7, Y65A5A.1, F21H12.3, T22C1.11, sri-5, rsr-1, rsp-6, jtr-1, Y77E11A.7, F28F9.3, C33H5.13, C03A3.2, B0205.9, B0205.1, ife-3, gldr-2,
B0348.10, tba-2, C47B2.2, hrpr-1, sas-4, calu-1, F10E9.11, F10E9.10, wht-3, immt-1, har-1, eor-2, ceh-20, rpl-37A, bop-1, hil-2, suca-1, snr-4, srh-269, rib-1, flcn-1, zag-1, otpl-1, klp-13, crh-2,
M163.1, F10D7.5, Y54G11A.2, F17E5.2, Y24D9A.7, mps-3, T06A4.3, T06A4.1, sucl-1, selt-1.1, lin-46, duo-3, dpy-17, cpf-2, clec-126, atg-3, Y55F3AM.9, Y4C6B.3, dnbp-1, T04D3.8, R186.8, R186.3, F54E4.3, C50F7.5, C43G2.3,
M01H9.5, sax-7, fau-1, rpl-39, arf-1, Y53F4B.7, C26F1.3, pfs-2, cgh-1, agl-1, C07H6.9, snx-1, rpl-41.2, rpl-41.1, rgs-1, oga-1, nhr-121, nfya-1, lsd-1, hpo-29, his-40, his-38, hex-3, gnrr-1, fbxb-85,
bmy-1, tmie-1, M02D8.3, F27C1.4, F09E5.11, spcs-2, mrg-1, lin-42, imp-2, enpl-1, tyr-5, tmed-10, srh-71, ogdh-1, T10D4.6, F28H1.1, uggt-1, nmad-1, hach-1, lact-4, hst-6, M05D6.5, unc-16, twk-10, ttll-4,
ttc-7, spe-6, rpn-7, mig-5, lpr-3, lipl-4, hrpk-1, gly-13, ddp-1, cct-1, ZK1098.12, ZC412.5, ZC412.10, Y66D12A.21, Y43F8B.23, F49C12.9, B0416.7, ubc-12, rbm-3.2, rbm-3.1, lsy-2, hel-1, egl-3, C26D10.4, pinn-1,
Y53F4A.2, ulp-4, dim-1, adm-2, cct-5, atf-7, W04A8.2, W04A8.1, F25F2.1, pgap-1, ima-1, gei-8, dvc-1, tmem-107, rps-26, nhr-141, unc-89, rab-5, pod-2, nuo-2, nmat-2, nhr-35, nbet-1, maa-1, lim-8,
Y59E9AL.36, idpc-1, W09B6.4, T10E9.14, F55G7.1, F55B11.5, F42F12.14, F42F12.11, D2062.1, C18D11.3, C15H9.4, tatn-1, sptf-3, Y53F4B.26, F22D6.9, F22D6.8, C03F11.4, rbd-1, ins-19, Y22D7AL.6, W04A8.4, T23F6.3, F02C12.3, cdk-14, etfr-1,
rsp-4, ndx-6, coel-1, Y81B9A.2, F48A11.4, sqd-1, nol-10, cec-5, F16B12.6, vha-12, sem-5, sas-5, rbm-39, piit-1, pcyt-2.1, pcm-1, nhr-41, mcrs-1, atp-1, abts-1, ZK154.6, ZK154.5, faxc-2, Y37E11B.2, Y37E11B.1,
F40B5.2, C29F7.3, C05D9.7, tag-294, rpl-22, ify-1, fzr-1, fipp-1, gmpr-1, ubc-20, pqn-39, ntl-11, mxl-2, mrpl-44, dhhc-14, cst-1, cka-2, Y39B6A.43, F23B12.4, mccc-2, vav-1, uba-5, dpy-27, clec-53, Y20F4.4,
gldi-8, C04B4.1, rpl-11.2, num-1, ZK154.4, C53B7.6, tim-1, rpl-10a, rol-1, nhr-32, cpt-2, clec-175, Y75B8A.23, Y71F9AL.9, Y55F3BR.6, gldi-2, F38B7.3, F38B7.17, C08F8.9, nsun-1, mlc-3, ajm-1, F52C12.6, F52C12.2, vha-1,
sqv-3, lin-5, erd-2.1, R13A5.7, E01G4.3, srx-125, cyn-8, T26E3.4, F53H1.4, ddx-46, F36A2.7, srh-19, rga-2, mboa-7, git-1, flh-3, H28G03.2, unc-14, K01A2.5, F40G9.6, F40G9.5, F40G9.14, vhp-1, taf-3, taf-12
